GO term: glycosylphosphatidylinositol-mannosyltransferase I complex
Species: Drosophila melanogaster
Database: Gene Ontology annotations
Description: A protein complex that is involved in the transfer of the four mannoses in the GPI-anchor precursor. In yeast S. cerevisiae this complex consists of Pbn1p and Gpi14p and in rat this complex consists of PIG-X and PIG-M.
Identifier: GO:1990529
Parent terms: is a mannosyltransferase complex; is a endoplasmic reticulum protein-containing complex
Aspect: cellular component
Evidence codes: IBA biological aspect of ancestor; ISS sequence or structural similarity; NAS non-traceable author statement

Genes annotated directly (2):
- PIG-M (Phosphatidylinositol glycan anchor biosynthesis class M): part of, NAS PMID:29484956; IBA
- PIG-X (Phosphatidylinositol glycan anchor biosynthesis class X): part of, NAS PMID:29484956; ISS
